# homologous chromosome segregation

Organism: Schizosaccharomyces pombe
Source: Gene Ontology annotations
Aspect: biological process
Evidence codes: IBA biological aspect of ancestor; IEA electronic annotation; IMP mutant phenotype

The cell cycle process in which replicated homologous chromosomes are organized and then physically separated and apportioned to two sets during the first division of the meiotic cell cycle. Each replicated chromosome, composed of two sister chromatids, aligns at the cell equator, paired with its homologous partner; this pairing off, referred to as synapsis, permits genetic recombination. One homolog (both sister chromatids) of each morphologic type goes into each of the resulting chromosome sets.

Genes annotated directly (3):
- sgo2 (shugoshin Sgo2): involved in, IBA
- rad21 (mitotic cohesin complex non-SMC subunit Rad21): involved in, IMP PMID:12748297
- plo1 (Polo kinase Plo1): involved in, IMP PMID:25533956

Genes annotated directly: involved in, IEA (4):
ark1, hhp2, hta1, hta2

Further genes annotated to more specific terms (49):
- ask1 (DASH complex subunit Ask1)
- bqt1 (bouquet formation protein Bqt1)
- bqt2 (bouquet formation protein Bqt2)
- bqt3 (bouquet formation protein Bqt3)
- bqt4 (integral nuclear inner membrane protein Bqt4)
- bub1 (protein kinase Bub1)
- ccq1 (shelterin complex HEAT repeat subunit Ccq1)
- csi1 (protein Csi1)
- dad1 (DASH complex subunit Dad1)
- dad2 (DASH complex subunit Dad2)
- dad3 (DASH complex subunit Dad3)
- dad4 (DASH complex subunit Dad4)
- dad5 (DASH complex subunit Dad5)
- dam1 (DASH complex subunit Dam1)
- dhc1 (dynein heavy chain, minus-end directed microtubule motor Dhc1)
- duo1 (DASH complex subunit Duo1)
- kms1 (protein Kms1)
- mcp6 (horsetail movement protein Hrs1/Mcp6)
- meu13 (TBPIP family protein)
- mis12 (MIS12/MIND complex Mis12)
- mis13 (MIS12/MIND complex Mis13/Dsn1)
- moa1 (meikin)
- mph1 (dual-specificity protein kinase Mph1)
- ndc80 (protein Ndc80)
- nnf1 (MIS12/MIND complex subunit Nnf1)
- nuf2 (protein Nuf2)
- paa1 (serine/threonine protein phosphatase PP2A scaffold subunit Paa1)
- par1 (serine/threonine protein phosphatase PP2A regulatory subunit B-56 Par1)
- pli1 (SUMO E3 ligase Pli1)
- ppa2 (serine/threonine protein phosphatase PP2A catalytic subunit Ppa2)
- psm3 (cohesin subunit Psm3)
- raf1 (CLRC ubiquitin ligase complex WD repeat subunit Raf1/Dos1)
- rap1 (telomere-binding protein Rap1)
- rec11 (meiotic cohesin complex STAG protein Rec11)
- rec12 (DNA topoisomerase type II (DSB-forming) Rec12/Spo11)
- rec7 (meiotic recombination protein Rec7)
- rec8 (meiotic cohesin complex kleisin subunit Rec8)
- rik1 (CLRC ubiquitin ligase complex WD repeat protein Rik1)
- sad1 (protein Sad1)
- sgo1 (shugoshin Sgo1)
- sos7 (protein sos7)
- spc19 (DASH complex subunit Spc19)
- spc24 (protein Spc24)
- spc25 (Ndc80 complex subunit Spc25)
- spc34 (DASH complex subunit Spc34)
- spc7 (outer kinetochore KNL network protein, KNL-1 family member, blinkin, Spc7)
- swi6 (heterochromatin (HP1) family chromodomain protein Swi6)
- taz1 (telomere length regulator)
- wpl1 (WAPL family protein)

Identifier: GO:0045143
Synonyms: meiosis I, chromosome segregation
Parent terms: is a meiotic chromosome segregation; part of meiosis I
Child terms with annotated genes: homologous chromosome pairing at meiosis (7); meiotic metaphase I homologous chromosome alignment (27); chromosome localization to nuclear envelope involved in homologous chromosome segregation (12); meiotic centromeric cohesion protection in anaphase I (14)
